GO Molecular Function Annotations 2023
Organism: Homo sapiens
Source: Harmonizome
curated annotations of genes with molecular functions

lithium ion binding: IMPA1, PDXK
  Interacting selectively and non-covalently with lithium ions (Li+). (Gene Ontology, GO_0031403)
adenosine receptor binding: NECAB2, P2RY1, P2RY2, TADA2A, USP4
  Interacting selectively and non-covalently with an adenosine receptor. (Gene Ontology, GO_0031685)
G-rich single-stranded DNA binding: POT1
POZ domain binding: CUL3, ZBTB21
  Interacting selectively and non-covalently with a POZ (poxvirus and zinc finger) domain of a protein, a protein-protein interaction domain found in many transcription factors. (Gene Ontology, GO_0031208)
U4 snRNA binding: DDX39B, GEMIN5, PRPF31, PRPF4, SART3, SNU13
  Interacting selectively and non-covalently with the U4 small nuclear RNA (U4 snRNA). (Gene Ontology, GO_0030621)
phosphorylated histone binding: THAP7
GAF domain binding: AIP
  Interacting selectively and non-covalently with the GAF domain of a protein. (Gene Ontology, GO_0036004)
kringle domain binding: CLEC3B
  Interacting selectively and non-covalently with a kringle domain. Kringle domains are protein domains that fold into large loops stabilized by 3 disulfide linkages, and are important in protein-protein interactions with blood coagulation factors. (Gene Ontology, GO_0036143)
cobalt ion binding: NUDT16
  Interacting selectively and non-covalently with a cobalt (Co) ion. (Gene Ontology, GO_0050897)
translation termination factor activity: ETF1, GSPT1, GSPT2
  Functions in the termination of translation. (Gene Ontology, GO_0008079)
mitochondrial promoter sequence-specific DNA binding: LONP1, POLRMT, TFAM
DNA-methyltransferase activity: DNMT1, DNMT3A, DNMT3B, METTL4, MGMT, HEMK2
  Catalysis of the transfer of a methyl group to a DNA molecule. (Gene Ontology, GO_0009008)
DNA ligase activity: LIG1, LIG3, LIG4
  Catalysis of the formation of a phosphodiester bond between the 3'-hydroxyl group at the end of one DNA chain and the 5'-phosphate group at the end of another. This reaction requires an energy source such as ATP or NAD+. (Gene Ontology, GO_0003909)
poly(C) RNA binding: HNRNPU, PABPC4
  Interacting selectively and non-covalently with a sequence of cytosine residues in an RNA molecule. (Gene Ontology, GO_0017130)
U6atac snRNA binding: SART3
  Interacting selectively and non-covalently with the U6atac small nuclear RNA (U6atac snRNA). (Gene Ontology, GO_0030624)
hepatocyte growth factor binding: SRPX2
  Interacting selectively and non-covalently with a hepatocyte growth factor. (Gene Ontology, GO_0036458)
CDP phosphatase activity: ENTPD4, ENTPD5, ENTPD6
PTB domain binding: APP, INSR
  Interacting selectively and non-covalently with a phosphotyrosine-binding (PTB) domain of a protein. (Gene Ontology, GO_0051425)
endochitinase activity: CHIT1
  Catalysis of the hydrolysis of nonterminal (1->4)-beta linkages of N-acetyl-D-glucosamine (GlcNAc) polymers of chitin and chitodextrins. Typically, endochitinases cleave randomly within the chitin chain. (Gene Ontology, GO_0008843)
exopolyphosphatase activity: PRUNE1
eukaryotic initiation factor eIF2 binding: EIF5, NCK1
  Interacting selectively and non-covalently with eukaryotic initiation factor eIF2, a protein complex involved in the initiation of ribosome-mediated translation. (Gene Ontology, GO_0071074)
U12 snRNA binding: RBM41, RNPC3
endopolyphosphatase activity: NUDT11, NUDT3, NUDT4, NUDT9
fucokinase activity: FCSK
  Catalysis of the reaction: L-fucose + ATP = beta-L-fucose 1-phosphate + ADP + 2 H(+). (Gene Ontology, GO_0050201)
triokinase activity: TKFC
  Catalysis of the reaction: D-glyceraldehyde + ATP = D-glyceraldehyde 3-phosphate + ADP + 2 H(+). (Gene Ontology, GO_0050354)
CoA-transferase activity: ACAA1, OXCT1, OXCT2, SUGCT
  Catalysis of the transfer of a coenzyme A (CoA) group from one compound (donor) to another (acceptor). (Gene Ontology, GO_0008410)
mercury ion binding: PARK7, PLSCR1, PLSCR3
  Interacting selectively and non-covalently with mercury (Hg) ions. (Gene Ontology, GO_0045340)
FHA domain binding: XRCC4
  Interacting selectively and non-covalently with a FHA domain of a protein. The FHA domain is a phosphopeptide recognition domain found in many regulatory proteins, and consists of approximately 80-100 amino acid residues folded into an 11-stranded beta sandwich. (Gene Ontology, GO_0070975)
double-stranded methylated DNA binding: DPEP1, EGR1, MACROH2A1, MECP2, WT1, ZNF445
  Interacting selectively and non-covalently with double-stranded methylated DNA. Methylation of cytosine or adenine in DNA is an important mechanism for establishing stable heritable epigenetic marks. (Gene Ontology, GO_0010385)
interferon receptor activity: IFNAR1, IFNAR2, IFNGR1, IFNGR2, IL22RA1
  Combining with an interferon and transmitting the signal from one side of the membrane to the other to initiate a change in cell activity. (Gene Ontology, GO_0004904)
